NFIX (nuclear factor I X)
Homo sapiens, TFLink, small- and large-scale evidence

Targets (3):
ADRA1B CDKN1A CHI3L1
